Organism: Homo sapiens
Source: Harmonizome dataset HMDB Metabolites of Enzymes
Set type: metabolite
Association: protein-metabolite associations by manual literature curation
Measurement: association by literature curation

Genes (34):
- APOA1 (apolipoprotein A1)
- APOA4 (apolipoprotein A4)
- APOA5 (apolipoprotein A5)
- APOB (apolipoprotein B)
- APOC3 (apolipoprotein C3)
- APOE (apolipoprotein E)
- CD36 (CD36 molecule (CD36 blood group))
- CEL (carboxyl ester lipase)
- CES1 (carboxylesterase 1)
- CETP (cholesteryl ester transfer protein)
- CPT1A (carnitine palmitoyltransferase 1A)
- CPT1B (carnitine palmitoyltransferase 1B)
- CPT2 (carnitine palmitoyltransferase 2)
- DGAT1 (diacylglycerol O-acyltransferase 1)
- DGAT2 (diacylglycerol O-acyltransferase 2)
- LIPA (lipase A, lysosomal acid type)
- LIPC (lipase C, hepatic type)
- LIPE (lipase E, hormone sensitive type)
- LIPF (lipase F, gastric type)
- LIPG (lipase G, endothelial type)
- LPL (lipoprotein lipase)
- MGLL (monoglyceride lipase)
- MOGAT1 (monoacylglycerol O-acyltransferase 1)
- MOGAT2 (monoacylglycerol O-acyltransferase 2)
- MOGAT3 (monoacylglycerol O-acyltransferase 3)
- MTTP (microsomal triglyceride transfer protein)
- P4HB (prolyl 4-hydroxylase subunit beta)
- PLB1 (phospholipase B1)
- PNLIP (pancreatic lipase)
- PNLIPRP1 (pancreatic lipase related protein 1)
- PNLIPRP2 (pancreatic lipase related protein 2 (gene/pseudogene))
- PNPLA3 (patatin like domain 3, 1-acylglycerol-3-phosphate O-acyltransferase)
- PNPLA4 (patatin like domain 4, phospholipase and triacylglycerol lipase)
- SLC27A1 (solute carrier family 27 member 1)

Set: TG(18:3(6Z,9Z,12Z)/18:3(6Z,9Z,12Z)/20:4(8Z,11Z,14Z,17Z))
Link: http://www.hmdb.ca/metabolites/HMDB53078
